negative regulation of appetite (GO:0032099)
Rattus norvegicus, miEAA, GO Annotations indirect mature

microRNAs (1):
- rno-miR-27a-3p
